SOX12 (SRY-box transcription factor 12)
Homo sapiens, ChEA3 tissue library, hematopoietic

Content: genes co-expressed with the factor in samples of this tissue

Co-expressed genes (300):
RP5-996D20.3, RP11-263K4.1, GPR156, RP5-877J2.1, RP11-167P23.4, WSB2, NRBF2P1, ZRSR2P1, TRIM42, RNF150, PGAM1P3, HARS2, MPIG6B, RPS3AP44, PTMAP1, RECQL5, WDR35, SLC25A33, SPANXD, CAPN14, RAB9AP1, RAB9AP3, SPANXN1, NANOGP3, SPANXA1,
SPANXA2, ARHGAP8, RPLP1P13, TNNC2, RP11-403D15.1, BACE1, OR2A15P, OR1D2, RASGEF1A, NDUFS5P1, ARHGAP18, NAP1L3, SPANXB1, PTK2, RP11-718B12.5, NSD2, OR4K13, DCT, RP11-253I19.4, ZNF646, PARVB, ZNF721, TES, AD000671.6, PAFAH1B1,
ECEL1P2, TXNRD3, HCG4B, ATG10, ZNF286B, DZIP1, PNPLA7, EGLN1, YAE1, PRXL2C, HMGB1P23, MPZL1, SHLD2P1, RP13-395E19.4, SOCS2, RP1-179N16.3, WDR33, RP11-1084A12.1, SLC37A4, PRR5-ARHGAP8, FXN, RPL7AP31, INTS6L, WSCD1, RP11-548K23.11,
RP11-406H23.5, CTC-360J11.5, LEPROTL1, CNOT12, AC069213.4, AC005255.3, RPL7P52, NRBF2, KRT18P29, XPOT, AL138706.1, MMP24OS, RP11-546M4.1, PPFIBP1, CLDN22, FGD1, PELI2, ANKRD13B, AC067945.3, FAM234A, ANGPT1, E2F3, RPL21P110, ABHD4, NRBF2P2,
AC074141.1, RP11-274B21.3, SCHIP1, MFSD6, RP11-489M13.1, PDZRN4, TRIM8, KHDC4, GAS2L1, STAM2, PFAS, GOLGA8R, AC068044.1, RP11-641C17.3, ZNF708, SNRPCP6, ZNF391, RPL23AP67, ACVR1, PSME4, VWFP1, NSDHL, RABGAP1, EEF2KMT, NDUFAF4P3,
PREX2, OR4A46P, CTB-118P15.3, RELCH, THAP12P6, RP11-67H24.1, INTS13, YY1P2, AC140725.7, CTC-451P13.1, NECTIN2, GABPB1, RPL7AP7, OR52M2P, RP13-977E11.1, PHB1P12, WDCP, PTEN, COX7A2P1, EIF2AP4, GTF2F2P2, XPOTP1, RP11-448N11.1, FABP5P6, LAPTM4B,
MTND3P10, POC1A, AC067940.1, HMGN2P22, SUPT7L, SREBF2, OR8B5P, ZNF736P6Y, FASN, CTAGE12P, RP3-355L5.3, AC003045.1, ZBTB9, SMURF2P1, CNOT4P1, PSMC3, CTB-50L17.10, HMGA1, ZNF264, TMX2, SLBP, PAIP1, CFHR2, PGAM5, GMFBP1,
RP11-355O1.7, FBXO36, ATG4A, GATA2, AL049758.2, CDIP1, BTBD2, RPL30P9, ANKRD65, ZNF577, RAB14, RRP15, NSUN6, TAF5, ECPAS, CDK4P1, TAS2R18P, SHLD2P3, METTL26, OSGIN1, FADS2, CTD-2021A8.2, TNKS2, OR52E6, RP4-663N10.3,
ING5, RP11-159H20.3, AC008069.2, ZNF965P, NRARP, PSORS1C2, TLNRD1, IFT88, RPS20P25, C1QTNF3-AMACR, RP11-321L2.3, ANKRA2, KRT25, PDIA3P2, RP11-61N20.3, EHMT2, SPINDOC, PRPF19, CLIC6, FEM1AP2, RPL23AP76, ZNF84, VWC2, OLFM3, RP11-529J17.1,
RPE65, TPT1P13, RSF1, TEKT2, SIGMAR1, MDM4, ADAM18, HMGN1P11, FAM184A, OXR1, STMND1, EPS15L1, RP11-292K15.2, LEP, RP11-686D22.6, RGPD5, SPANXC, TMEM181, RPL21P112, RP11-446E9.1, TRIM28, KHSRP, LYL1, AC005229.7, KLK9,
PDGFD, RP11-529G21.3, TAF9B, ZBTB12, KLHL10, RNF180, CTXN1, FHL1, NME4, SNX18P4, RP11-399F4.1, TUBA5P, KLHDC3, DYRK4, HMGN1P30, RP11-90K18.1, LAPTM4BP2, FOXK2, RAVER1, C1orf56, MT-CYB, NPPA, SCAF1, TOMM40, RP11-366M4.2,
RPL23AP77, RHOQ, FMC1, SLC27A3, RP11-8J23.1, MORF4L2, QTMAN, RANGAP1, ZNF83, GRSF1, SARM1, CALCRL, HCFC2P1, SPA17P1, ACCS, TRMT10C, FAM227B, CTTN, FAAHP1, PLA2G3, IFT43, MBD3, PTBP1, FAM86B1, RPL12P8
